Organism: Homo sapiens
Source: miEAA, miRTarBase mature

microRNAs (9):
- hsa-miR-6736-3p
- hsa-miR-542-3p
- hsa-miR-885-3p
- hsa-miR-5193
- hsa-miR-4268
- hsa-miR-660-3p
- hsa-miR-6765-3p
- hsa-miR-4456
- hsa-miR-4660

microRNA set: C19orf24
